Gene set: NCBP1
Species: Homo sapiens
Database: Harmonizome dataset Pathway Commons Protein-Protein Interactions
Description: nuclear cap binding protein subunit 1, 80kDa. The product of this gene is a component of the nuclear cap-binding protein complex (CBC), which binds to the monomethylated 5' cap of nascent pre-mRNA in the nucleoplasm. The encoded protein promotes high-affinity mRNA-cap binding and associates with the CTD of RNA polymerase II. The CBC promotes pre-mRNA splicing, 3'-end processing, RNA nuclear export, and nonsense-mediated mRNA decay. [provided by RefSeq, Jul 2008] (NCBI Entrez Gene Database, 4686)
Link: http://www.ncbi.nlm.nih.gov/gene/4686
Set type: interacting protein
Association: protein-protein associations from low-throughput or high-throughput protein-protein interaction data
Measurement: association by data aggregation

Genes (982):
AAAS, AAK1, AAMP, AARS1, ABCF1, ACACA, ACAD11, ACAT1, ACLY, ACOT13, ACTA2, ACTB, ACTBL2, ACTN1, ACTN3, ACTN4, ACTR3, AFDN, AGL, AGO1, AGO2, AHNAK, AHSA1, AIMP2, AKAP9,
AKR1C1, ALB, ALDH1B1, ALDH3A2, ALDOA, ALYREF, ANAPC5, ANK2, ANKFY1, ANP32B, ANXA1, ANXA2, AP2A1, AP2A2, AP2B1, AP2M1, APOBEC3C, ARF6, ARG1, ARHGEF1, ARL2, ARPC2, ARPC3, ARPC4, ASB2,
ATG16L1, ATG2A, ATG3, ATG4B, ATG7, ATP5F1A, ATP5F1B, ATP5F1C, ATP6V1B2, ATP6V1G2, AZGP1, BAG2, BAG6, BARD1, BCL2L2-PABPN1, BICD1, BMI1, BMP2K, BNIP1, BNIP2, BNIP3, BRD8, BROX, BZW2, C18orf32,
C1QBP, CACYBP, CAD, CALR, CAND1, CANX, CAP1, CAPZA1, CAPZB, CARM1, CASC3, CBX3, CCAR1, CCDC106, CCNH, CCT2, CCT3, CCT4, CCT5, CCT6A, CCT7, CDC16, CDC5L, CDK7, CDSN,
CELF2, CFL1, CGN, CHD3, CHD4, CHM, CHTOP, CKAP4, CKAP5, CKB, CLASP2, CLCF1, CLIC2, CLIC5, CLNS1A, CLTB, CLTC, CLTCL1, CNBP, CNN1, CNN2, CNOT1, COMT, COPB1, COPB2,
COPE, COPG2, COPS5, CORO1B, CORO1C, CPNE1, CPSF6, CPSF7, CPT1A, CSNK2A1, CSNK2B, CSTA, CSTF2, CTNNB1, CTPS1, CTSA, CTTN, CUL1, CUL3, CUL5, CWC15, CWC27, DAB2, DAP3, DAZAP1,
DDX1, DDX17, DDX18, DDX21, DDX24, DDX39A, DDX39B, DDX3X, DDX41, DDX47, DDX5, DDX50, DDX6, DGAT2L7P, DHX15, DHX30, DHX36, DHX9, DIAPH1, DIMT1, DLD, DLGAP4, DLST, DNAJA1, DNAJB1,
DNAJC10, DNTTIP1, DOK1, DOK7, DPF2, DSG1, DSG4, DSP, DUT, DYNC1LI1, EBNA1BP2, ECPAS, EDC4, EED, EEF1A1, EEF1A2, EEF1B2, EEF1G, EEF2, EFTUD2, EIF2AK2, EIF2S3, EIF3A, EIF3B, EIF3F,
EIF3K, EIF4A1, EIF4A3, EIF4E, EIF4G1, EIF4G2, EIF4G3, EIF4H, EIF5, EIF5B, ELAVL1, EMG1, ENO1, ENO2, EPB41, EPB41L5, EPN1, EPRS1, EPS15, ERC1, ERCC2, ERCC3, ERLIN2, ESR1, ESR2,
ESYT1, ESYT2, EWSR1, EXOSC3, FAM120A, FARSB, FAU, FDFT1, FEN1, FERMT3, FIP1L1, FLG, FLG2, FLNA, FLNB, FLNC, FLOT1, FLOT2, FMR1, FN1, FSCN1, FTO, FTSJ3, FUS, G3BP1,
G3BP2, G6PD, GABARAP, GABARAPL2, GALE, GAPDH, GAR1, GARS1, GART, GDI2, GFAP, GFPT1, GIGYF1, GLRX3, GLUD1, GM2A, GMPS, GNAI3, GNB3, GNL2, GNL3, GOLGA3, GOLGA4, GPC6, GPI,
GRK5, GRWD1, GSN, GSPT1, GSTK1, GSTO1, GSTP1, GTF2H1, GTF2H2, GTF2H3, GTF2H4, GTF3C1, GTF3C3, GTF3C4, GTF3C5, GTPBP4, GUCY2F, H1-10, H1-2, H1-5, H2AC1, H2AC4, H2AZ2, H2BC11, H2BC12L,
H2BC13, H2BC21, H4C6, HACD3, HADHA, HADHB, HCFC1, HCFC2, HDAC1, HDAC2, HEATR4, HMGA1, HMGB1, HMGB2, HNF4A, HNRNPA0, HNRNPA1, HNRNPA2B1, HNRNPA3, HNRNPAB, HNRNPC, HNRNPD, HNRNPDL, HNRNPF, HNRNPH1,
HNRNPH2, HNRNPH3, HNRNPK, HNRNPL, HNRNPM, HNRNPR, HNRNPU, HNRNPUL1, HP1BP3, HR, HSD17B10, HSP90AA1, HSP90AA2P, HSP90AB1, HSP90B1, HSPA1B, HSPA1L, HSPA4, HSPA4L, HSPA5, HSPA6, HSPA7, HSPA8, HSPA9, HSPB1,
HSPD1, HSPE1, HSPG2, HSPH1, HTATSF1, HYOU1, IDI1, IGF2BP1, IGF2BP3, IGF2R, ILF2, ILF3, ILK, IMPDH2, INTS6, IPO4, IPO5, IQGAP1, IRGQ, ITGA4, ITGA5, ITGAV, ITGB1, IVNS1ABP, JUP,
KANK2, KARS1, KATNAL2, KEAP1, KHDRBS1, KHSRP, KIDINS220, KPNA2, KPNB1, KRI1, KRT1, KRT10, KRT13, KRT14, KRT16, KRT18, KRT2, KRT24, KRT3, KRT31, KRT33B, KRT35, KRT5, KRT6A, KRT6B,
KRT6C, KRT71, KRT75, KRT76, KRT77, KRT78, KRT80, KRT82, KRT85, KRT9, KYAT3, LAD1, LANCL1, LARP1, LAS1L, LASP1, LCP1, LDHA, LDHB, LGALS1, LGALS3BP, LIN28A, LIN28B, LIN7A, LONP1,
LRBA, LRRC1, LRRC15, LRRC59, LSM12, LUC7L2, LYAR, MACF1, MAP1B, MAP4, MAPRE1, MARS1, MATR3, MAX, MBD3, MCCC2, MCM2, MCM3, MCM6, MDH2, MDN1, MED1, MED12, MED13, MED14,
MED16, MED17, MED23, MED24, MED27, MED4, METTL3, MIDEAS, MIF, MNAT1, MOV10, MPG, MPP1, MPP2, MRPL13, MRPL44, MRPL45, MRPS15, MRPS2, MRPS21, MRPS22, MRPS23, MRPS27, MRPS28, MRPS31,
MRPS34, MRPS5, MRPS6, MRPS9, MRTO4, MSN, MTA2, MTOR, MTPN, MVP, MYBBP1A, MYC, MYH10, MYH9, MYL12B, MYL4, MYL6, MYLK2, MYO1C, MYO3B, NAA15, NACA, NAP1L1, NAP1L4, NAPA,
NAPG, NARS1, NAT10, NBPF8, NBR1, NCBP2, NCBP3, NCOA3, NDUFA2, NDUFA5, NDUFA9, NDUFS3, NDUFV2, NECAP2, NEDD4, NEK9, NFKB1, NHP2, NIPSNAP1, NIPSNAP2, NOC3L, NOM1, NOP2, NOP56, NOP58,
NPM1, NRIP1, NUCLEOLIN, NUDT1, NUDT21, NUP107, NUP133, NUP153, NUP155, NUP160, NUP188, NUP205, NUP210, NUP214, NUP35, NUP37, NUP42, NUP43, NUP50, NUP54, NUP58, NUP62, NUP85, NUP88, NUP93,
NUP98, NXF1, OLA1, P4HB, PA2G4, PABPC1, PABPC1L, PABPC3, PABPC4, PABPC5, PABPN1, PACS1, PAFAH1B2, PAICS, PAIP2, PARN, PBRM1, PCMT1, PCNA, PDAP1, PDCD10, PDCD5, PDCD6, PDHB, PDIA3,
PDIA6, PDLIM5, PDXK, PEBP1, PELP1, PES1, PFKL, PFKP, PFN1, PFN2, PGAM5, PGK1, PHAX, PHB1, PHB2, PHGDH, PI4KA, PICALM, PIK3R4, PKM, PKP1, PKP3, PLOD1, PLOD3, PLRG1,
POLDIP3, POLR1C, POLR2C, POLR2E, POM121, PPIA, PPID, PPM1G, PPP1CA, PPP1CC, PPP2CA, PPP2R1A, PPP3CB, PRDX1, PRDX2, PRDX3, PRDX4, PRDX6, PREPL, PRKCB, PRKCI, PRKDC, PRKRA, PRMT1, PRMT5,
PROSER2, PRPF19, PRPF31, PRPF38B, PRPF4, PRPF6, PRPH, PRPS2, PRRC2C, PSMA2, PSMA5, PSMA6, PSMB1, PSMB2, PSMB3, PSMB5, PSMC6, PSMD1, PSMD11, PSMD13, PSMG1, PSMG2, PSPC1, PTBP1, PTCD3,
PTGES3, PUF60, PURA, PUS1, PWP1, PYGL, QARS, QKI, RAB10, RAB11B, RAB11FIP5, RAB35, RAB5C, RAB7A, RAC1, RACK1, RAE1, RALY, RAN, RANBP2, RANBP6, RAP1B, RAP2B, RBBP4, RBBP7,
RBM10, RBM12, RBM14, RBM25, RBM28, RBM34, RBM39, RBM43, RBM47, RBM4B, RBM8A, RBMXL2, RCBTB1, RCC1, RCC2, RCN2, RFC1, RFC2, RFC4, RMDN3, RNF2, RNF40, RNH1, RNPS1, RO60,
RPA1, RPA2, RPF2, RPL10, RPL10A, RPL10L, RPL11, RPL12, RPL13, RPL13A, RPL13AP3, RPL14, RPL15, RPL17, RPL18, RPL18A, RPL19, RPL21, RPL22, RPL23, RPL23A, RPL24, RPL27, RPL27A, RPL28,
RPL29, RPL3, RPL30, RPL31, RPL32, RPL34, RPL35, RPL35A, RPL36, RPL36AL, RPL3L, RPL4, RPL5, RPL6, RPL7, RPL7A, RPL8, RPLP0, RPLP1, RPLP2, RPN1, RPS10, RPS11, RPS13, RPS15,
RPS15A, RPS16, RPS17, RPS18, RPS19, RPS2, RPS20, RPS23, RPS24, RPS25, RPS26, RPS27L, RPS3, RPS4X, RPS4Y1, RPS5, RPS6, RPS6KB1, RPS7, RPS8, RPS9, RPTN, RRBP1, RRP1, RRP12,
RSL1D1, RSU1, RTCB, RTRAF, RUVBL1, RUVBL2, S100A9, SAR1A, SCN1A, SCRIB, SDHA, SEC22B, SEC23A, SEC23B, SEC24C, SEC61B, SEH1L, SEPTIN2, SEPTIN9, SERBP1, SERPINB3, SERPINE2, SERPINH1, SET, SF1,
SF3A1, SF3A2, SF3A3, SF3B1, SF3B3, SF3B4, SFPQ, SIN3A, SIPA1, SIPA1L2, SIRT7, SLC25A1, SLC25A3, SLC25A5, SLC3A2, SLC7A6, SMAD4, SMAP2, SMARCA4, SMARCA5, SMARCB1, SMARCC1, SMARCC2, SMC1A, SMCHD1,
SMN2, SMTN, SNAP23, SND1, SNRNP200, SNRNP27, SNRNP70, SNRPA, SNRPA1, SNRPB, SNRPC, SNRPD1, SNRPD2, SNRPD3, SNRPE, SNRPF, SNRPG, SNU13, SPRR1B, SPTAN1, SPTBN1, SQSTM1, SRI, SRP14, SRRM1,
SRSF1, SRSF10, SRSF11, SRSF2, SRSF3, SRSF4, SRSF5, SRSF7, SRSF9, SSB, SSBP1, SSR1, SSR4, ST13, STAU1, STBD1, STIP1, STOM, STON2, STRAP, STRBP, STX4, STXBP3, SUB1, SUMO1,
SUMO2, SUPT5H, SUZ12, SYNCRIP, SYNGAP1, TADA2A, TAF1, TAF15, TARDBP, TARS1, TBC1D2B, TCOF1, TCP1, TEX10, TFAM, TFG, TFRC, TGM1, TGM2, TGM3, THOC1, THOC2, THOC3, THOC5, THOC6,
TIA1, TIAL1, TK1, TKT, TLN1, TMC1, TMEM160, TNRC6B, TOGARAM1, TOP1, TPM3, TPR, TRA2A, TRAP1, TRIM21, TRIM24, TRIM28, TRIM45, TSLIG3A, TSR2, TTBK2, TTC1, TTC9C, TTLL12, TUBA1C,
TUBA4A, TUBB, TUBB1, TUBB4B, TUBB6, TUFM, TUT4, TXN, U2AF1, U2AF2, UBA5, UBA52, UBC, UBE2L3, UBE2M, UBE2N, UNC80, UPF1, UPF2, UPF3B, USP15, USP39, VAPA, VASP, VAT1,
VCL, VIM, VPS26A, VPS28, VPS35, VSIG8, WBP2, WDR18, WDR5, WDR62, WDR77, XPO1, XRCC5, XRCC6, XRN2, YAE1, YBX1, YBX3, YES1, YTHDF2, YWHAB, YWHAE, YWHAG, YWHAH, YWHAQ,
YWHAZ, ZDHHC17, ZGPAT, ZNF346, ZNF638, ZW10, ZYX
